actin filament severing activity
Dictyostelium discoideum, Gene Ontology annotations

Binding to an actin subunit and promoting its dissociation from an actin filament by a local change in actin subunit conformation and orientation, and severing of filaments.

Identifier: GO:0003789
Synonyms: actin depolymerizing activity
Parent terms: is a protein-containing complex destabilizing activity
Aspect: molecular function
Evidence codes: IDA direct assay

Genes annotated directly (1):
- sevA (hypothetical protein): enables, IDA PMID:1591239
